Curated Gene Ontology annotations of one organism
Evidence codes: ISS sequence or structural similarity

mitochondrial inner membrane (cellular component, GO:0005743)
- COII (Cytochrome c oxidase subunit 2): located in, ISS

cytochrome-c oxidase activity (molecular function, GO:0004129)
- COII: enables, ISS

Organism: Exeristes roborator
